Relations of Homo sapiens TRIM13 in curated interaction databases, through Pathway Commons

TRIM13 interacts with AASDHPPT (BioGRID) [PMID 32614325]; ABCG2 (BioGRID) [PMID 33961781]; AKT1 (BioGRID) [PMID 21333377]; ALK (IntAct/BioGRID) [PMID 35384245]; AP3S1 (BioGRID) [PMID 32614325]; ARHGDIA (BioGRID) [PMID 21900206]; ATF2 (BIND) [PMID 15546613]; ATG12 (BioGRID) [PMID 31375263]; ATP13A1 (BioGRID) [PMID 32614325]; ATP2A1 (BioGRID) [PMID 34079125]; ATP2A2 (BioGRID) [PMID 17314412]; B3GAT1 (BioGRID) [PMID 34079125]; BCAP31 (BioGRID) [PMID 34079125]; BECN1 (BioGRID) [PMID 31375263]; CACNA1C (BioGRID) [PMID 21186355]; CALM1 (BioGRID) [PMID 17314412]; CALM2 (BioGRID) [PMID 17314412]; CALM3 (BioGRID) [PMID 17314412]; CANX (IntAct/BioGRID) [PMID 29568061]; CCDC107 (BioGRID) [PMID 33961781]; CDC42 (BioGRID) [PMID 31871319]; CEBPB (BIND) [PMID 16054042]; CEBPG (BIND) [PMID 16054042]; CKAP4 (IntAct/BioGRID) [PMID 28514442, 34079125]; CLEC4D (BioGRID) [PMID 34709727].
TRIM13 interacts with CLEC4E (BioGRID) [PMID 34709727]; COMMD10 (IntAct/BioGRID) [PMID 28514442, 33961781]; COPS2 (BioGRID) [PMID 32614325]; CTDNEP1 (IntAct/BioGRID) [PMID 27880917]; CXADR (BioGRID) [PMID 34079125]; CYP2C9 (BioGRID) [PMID 34079125]; DDOST (BioGRID) [PMID 17314412]; DERL1 (BioGRID) [PMID 34079125]; DHFR2 (BioGRID) [PMID 34079125]; DNAJC1 (BioGRID) [PMID 33957083]; DNAJC22 (BioGRID) [PMID 33957083]; DNAJC25 (BioGRID) [PMID 33957083]; E2F1 (BIND) [PMID 11799067]; E2F4 (BIND) [PMID 11799067, 15525513, 15782160]; EGFR (IntAct/BioGRID) [PMID 35384245]; ELOVL2 (IntAct/BioGRID) [PMID 28514442, 33961781]; ELOVL5 (BioGRID) [PMID 34079125]; EMD (BioGRID) [PMID 34079125]; EPHA8 (IntAct/BioGRID) [PMID 35384245]; EVC2 (IntAct/BioGRID) [PMID 26638075]; FAM234B (IntAct/BioGRID) [PMID 28514442, 33961781]; FGFR1 (IntAct/BioGRID) [PMID 35384245]; FKBP8 (BioGRID) [PMID 32877691]; FLT4 (IntAct/BioGRID) [PMID 35384245]; GJA1 (BioGRID) [PMID 34079125].
TRIM13 interacts with GJD3 (BioGRID) [PMID 34079125]; GMCL1 (IntAct/BioGRID) [PMID 25416956]; HMOX2 (BioGRID) [PMID 32614325]; HSD17B11 (BioGRID) [PMID 34079125]; HSD3B7 (BioGRID) [PMID 34079125]; IDH2 (BioGRID) [PMID 32614325]; IGF1R (IntAct/BioGRID) [PMID 35384245]; IKBKG (BioGRID) [PMID 25152375]; INSR (IntAct/BioGRID) [PMID 35384245]; JUN (BIND) [PMID 15546613]; KCNF1 (BioGRID) [PMID 33961781]; KIR3DL2 (IntAct/BioGRID) [PMID 28514442, 33961781]; KRAS (BioGRID) [PMID 34079125]; LAMP1 (IntAct/BioGRID) [PMID 29568061]; LAMP3 (BioGRID) [PMID 34079125]; LMAN1 (BioGRID) [PMID 34079125]; LNPK (BioGRID) [PMID 34079125]; LRRC59 (BioGRID) [PMID 34079125]; LRRN2 (IntAct/BioGRID) [PMID 28514442, 33961781]; MARCHF4 (BioGRID) [PMID 33961781]; MDM2 (BioGRID) [PMID 21333377]; MTX2 (BioGRID) [PMID 32614325]; MVK (BioGRID) [PMID 33961781]; MYC (BIND) [PMID 15944709]; NEDD4L (BioGRID) [PMID 32614325].
TRIM13 interacts with NPLOC4 (IntAct/BioGRID) [PMID 28514442, 33961781]; NR4A1 (BioGRID) [PMID 30224829, 33087562]; NRF1 (BIND) [PMID 15525513]; NTRK1 (HPRD) [PMID 15024033]; NUP155 (BioGRID) [PMID 34079125]; OTULINL (BioGRID) [PMID 31056421]; PANX1 (BioGRID) [PMID 34079125]; PDE3A (BioGRID) [PMID 33961781]; PIK3C3 (BioGRID) [PMID 31375263]; POLR2A (BIND) [PMID 15899964]; PPARG (BioGRID) [PMID 33087562]; PPIF (BioGRID) [PMID 32614325]; PTPN1 (BioGRID) [PMID 32877691]; PTPRN (BioGRID) [PMID 27432908]; PXMP2 (BioGRID) [PMID 34079125]; RAB11A (BioGRID) [PMID 34079125]; RAB35 (BioGRID) [PMID 34079125]; RAB3B (BioGRID) [PMID 34079125]; RAB4A (BioGRID) [PMID 34079125]; RAB5A (BioGRID) [PMID 34079125]; RAB7A (BioGRID) [PMID 34432599]; RAB9A (BioGRID) [PMID 34079125]; RAC3 (BioGRID) [PMID 31871319]; RBL2 (BIND) [PMID 15525513]; REEP5 (BioGRID) [PMID 34079125].
TRIM13 interacts with RHBDD1 (BioGRID) [PMID 31177093]; RHOA (BioGRID) [PMID 31871319]; RHOG (BioGRID) [PMID 31871319]; RHOH (BioGRID) [PMID 31871319]; RHOT2 (BioGRID) [PMID 32877691]; RMDN3 (BioGRID) [PMID 32877691]; RNF43 (BioGRID) [PMID 34702444]; ROBO2 (BioGRID) [PMID 21900206]; ROR2 (IntAct/BioGRID) [PMID 35384245]; RPN1 (BioGRID) [PMID 34079125]; RPN2 (BioGRID) [PMID 34079125]; SEC61B (BioGRID) [PMID 32788342, 34079125]; SEC62 (BioGRID) [PMID 34079125]; SEC63 (BioGRID) [PMID 33957083]; SLC25A46 (BioGRID) [PMID 32877691]; SQSTM1 (BioGRID) [PMID 22178386, 31375263]; SSR1 (BioGRID) [PMID 34079125]; ST7 (BioGRID) [PMID 29395067]; STIM1 (BioGRID) [PMID 34079125]; STX4 (BioGRID) [PMID 34079125]; STX7 (BioGRID) [PMID 34079125]; SYNE3 (BioGRID) [PMID 34079125]; SYVN1 (BioGRID) [PMID 31056421]; TAF1 (BIND) [PMID 15899964]; TCTN2 (IntAct/BioGRID) [PMID 26638075].
TRIM13 interacts with TCTN3 (IntAct/BioGRID) [PMID 26638075]; TEX28 (IntAct/BioGRID) [PMID 28514442, 33961781]; TEX28P1 (IntAct/BioGRID) [PMID 28514442, 33961781]; TEX28P2 (IntAct/BioGRID) [PMID 28514442, 33961781]; TGOLN2 (BioGRID) [PMID 35696571]; TMBIM6 (BioGRID) [PMID 32614325]; TMEM130 (BioGRID) [PMID 33961781]; TMEM17 (IntAct/BioGRID) [PMID 26638075]; TMEM216 (IntAct/BioGRID) [PMID 26638075]; TMEM35B (BioGRID) [PMID 33961781]; TMEM43 (BioGRID) [PMID 32614325]; TMEM9B (BioGRID) [PMID 33961781]; TMPO (BioGRID) [PMID 34079125]; TMPRSS11B (BioGRID) [PMID 34709727]; TMPRSS2 (BioGRID) [PMID 34709727]; TMT1A (BioGRID) [PMID 34079125]; TRAF6 (BioGRID) [PMID 28087809]; TTYH1 (BioGRID) [PMID 33961781]; UBE2D2 (BioGRID) [PMID 17314412]; UNC93B1 (IntAct/BioGRID) [PMID 30833792]; VCP (BioGRID) [PMID 17314412]; VPS4A (BioGRID) [PMID 32614325]; WIPI2 (BioGRID) [PMID 31375263]; ZFYVE1 (BioGRID) [PMID 22178386].